fructose-bisphosphate aldolase activity
Rattus norvegicus, Gene Ontology annotations

Catalysis of the reaction: beta-D-fructose 1,6-bisphosphate = D-glyceraldehyde 3-phosphate + dihydroxyacetone phosphate.

Identifier: GO:0004332
Parent terms: is a aldehyde-lyase activity
Aspect: molecular function
Evidence codes: IBA biological aspect of ancestor; IDA direct assay; IEA electronic annotation; ISO sequence orthology; ISS sequence or structural similarity

Genes annotated directly (4):
- Aldoart2 (aldolase 1 A, retrogene 2): enables, IEA; IBA
- Aldoc (aldolase, fructose-bisphosphate C): enables, IDA PMID:198211; IEA; ISS; IBA; 1 more
- Aldob (aldolase, fructose-bisphosphate B): enables, IDA PMID:9448062; IEA; ISS; IBA; 1 more
- Aldoa (aldolase, fructose-bisphosphate A): enables, IEA; ISS; IBA; ISO
